Gene list: PMC7188829 F5
Species: Homo sapiens
Database: Enrichr library PFOCR Pathways 2023
Study: PMC7188829
Set type: genes read from a pathway figure of a published paper
Resource: https://pfocr.wikipathways.org/

Genes (13):
AKP3, TRADD, MDM2, FAR1, BAD, CD19, EBP, ALPL, RAC1, ACE, FADD, ALPI, BCR
